# NAD+ kinase activity

Organism: Candida parapsilosis CDC317
Source: Gene Ontology annotations
Aspect: molecular function
Evidence codes: IEA electronic annotation

Catalysis of the reaction: ATP + NAD+ = ADP + H+ + NADP+.

Genes annotated directly (1):
- POS5 (NADH kinase): enables, IEA

Identifier: GO:0003951
Synonyms: NAD kinase activity
Parent terms: is a kinase activity; is a phosphotransferase activity, alcohol group as acceptor
